Organism: Mus musculus
Source: Gene Ontology annotations
Aspect: cellular component
Evidence codes: IBA biological aspect of ancestor; IEA electronic annotation; ISO sequence orthology

Genes annotated directly (2):
- Rsf1 (remodeling and spacing factor 1): part of, IEA; IBA; ISO
- Smarca5 (SNF2 related chromatin remodeling ATPase 5): part of, IEA; ISO

GO term: RSF complex
An ISWI complex that contains an ATPase subunit of the ISWI family (SNF2H in mammals) and an RSF1 homolog. It mediates nucleosome deposition and generates regularly spaced nucleosome arrays. In mammals, RSF is involved in regulation of transcription from RNA polymerase II promoters).
Identifier: GO:0031213
Synonyms: remodeling and spacing factor complex
Parent terms: is a ISWI-type complex
